monoatomic ion transmembrane transport (GO:0034220)
Mus musculus, miEAA, GO Annotations indirect mature

microRNAs (135):
- mmu-miR-876-3p
- mmu-miR-694
- mmu-miR-669m-5p
- mmu-miR-24-3p
- mmu-miR-149-5p
- mmu-miR-669c-3p
- mmu-miR-128-3p
- mmu-miR-758-3p
- mmu-miR-582-5p
- mmu-miR-1927
- mmu-miR-136-5p
- mmu-miR-466e-5p
- mmu-miR-194-5p
- mmu-miR-1903
- mmu-miR-3961
- mmu-miR-466i-3p
- mmu-miR-185-5p
- mmu-miR-466d-5p
- mmu-miR-302a-3p
- mmu-miR-9-5p
- mmu-miR-686
- mmu-miR-466n-5p
- mmu-miR-1943-5p
- mmu-miR-3087-3p
- mmu-miR-466n-3p
- mmu-miR-574-5p
- mmu-miR-672-3p
- mmu-miR-148a-3p
- mmu-miR-3106-5p
- mmu-miR-669f-3p
- mmu-miR-3473c
- mmu-miR-3074-5p
- mmu-miR-130a-3p
- mmu-miR-324-3p
- mmu-miR-466m-3p
- mmu-miR-1971
- mmu-miR-3103-3p
- mmu-miR-5114
- mmu-miR-5125
- mmu-miR-342-3p
- mmu-miR-5127
- mmu-miR-152-3p
- mmu-miR-362-3p
- mmu-miR-223-3p
- mmu-miR-3110-5p
- mmu-miR-3470b
- mmu-miR-139-5p
- mmu-miR-155-5p
- mmu-miR-466e-3p
- mmu-miR-340-5p
- mmu-let-7b-5p
- mmu-miR-425-5p
- mmu-miR-5101
- mmu-miR-466j
- mmu-miR-7b-5p
- mmu-miR-295-3p
- mmu-miR-883b-3p
- mmu-miR-466l-5p
- mmu-miR-301b-3p
- mmu-miR-466h-5p
- mmu-miR-1981-5p
- mmu-miR-186-5p
- mmu-miR-883b-5p
- mmu-miR-882
- mmu-miR-592-5p
- mmu-miR-34b-5p
- mmu-miR-1187
- mmu-miR-188-5p
- mmu-miR-297a-5p
- mmu-miR-3475-3p
- mmu-miR-706
- mmu-miR-148b-3p
- mmu-miR-297b-5p
- mmu-miR-710
- mmu-miR-466a-3p
- mmu-miR-466p-5p
- mmu-miR-130b-3p
- mmu-miR-466o-3p
- mmu-miR-466q
- mmu-miR-466d-3p
- mmu-miR-376c-3p
- mmu-miR-291a-3p
- mmu-miR-19a-3p
- mmu-miR-181a-5p
- mmu-miR-541-5p
- mmu-miR-467g
- mmu-miR-3471
- mmu-miR-140-5p
- mmu-miR-302b-3p
- mmu-miR-294-3p
- mmu-miR-539-5p
- mmu-miR-337-3p
- mmu-miR-105
- mmu-miR-878-5p
- mmu-miR-203-5p
- mmu-miR-344-3p
- mmu-miR-466i-5p
- mmu-miR-5133
- mmu-miR-1950
- mmu-miR-466a-5p
- mmu-miR-3089-5p
- mmu-miR-301a-3p
- mmu-miR-466m-5p
- mmu-miR-3473a
- mmu-miR-883a-3p
- mmu-miR-684
- mmu-miR-546
- mmu-miR-19b-3p
- mmu-miR-150-5p
- mmu-miR-30e-5p
- mmu-miR-344c-3p
- mmu-miR-669n
- mmu-miR-125b-2-3p
- mmu-miR-467f
- mmu-miR-329-3p
- mmu-miR-493-3p
- mmu-miR-544-5p
- mmu-miR-297b-3p
- mmu-miR-466k
- mmu-miR-466f-3p
- mmu-miR-302d-3p
- mmu-miR-692
- mmu-miR-17-5p
- mmu-miR-26a-5p
- mmu-miR-1958
- mmu-miR-122-5p
- mmu-miR-3067-5p
- mmu-miR-509-5p
- mmu-miR-543-3p
- mmu-miR-669m-3p
- mmu-miR-297c-5p
- mmu-miR-3065-5p
- mmu-miR-145a-5p
- mmu-miR-377-3p
- mmu-miR-362-5p
